Organism: Bos taurus
Source: Gene Ontology annotations
Aspect: biological process
Evidence codes: IEA electronic annotation; ISS sequence or structural similarity

Genes annotated directly (4):
- DDR2 (discoidin domain receptor tyrosine kinase 2): involved in, IEA
- HAND2 (heart and neural crest derivatives expressed 2): involved in, IEA
- THBS4 (thrombospondin 4): involved in, ISS
- GPNMB (glycoprotein nmb): involved in, IEA

Further genes annotated to more specific terms (26):
GPR137, SYK, GPR137B, BCR, TNFSF11, ABI3BP, RUFY4, CARTPT, SUCO, GREM1, PLEKHM1, GATA4, A0AAF6ZDH4, FCGR3A, UBASH3B, LEPR, HRG, DUSP18, MC4R, DCSTAMP, SIGLEC15, LEP, DEF8, DLK1, S1PR1,
DRD2

GO term: regulation of tissue remodeling
Any process that modulates the frequency, rate, or extent of tissue remodeling.
Identifier: GO:0034103
Synonyms: regulation of tissue remodelling
Parent terms: is a regulation of multicellular organismal process
Regulates: regulates tissue remodeling
Child terms with annotated genes: negative regulation of tissue remodeling (10); positive regulation of tissue remodeling (2); regulation of bone remodeling (21); regulation of blood vessel remodeling (2); regulation of mammary gland involution (1); regulation of connective tissue replacement (2)
